# GOBP_CORTICAL_CYTOSKELETON_ORGANIZATION

Organism: Homo sapiens
Source: MSigDB 2026.2.Hs, GO biological process

cortical cytoskeleton organization

Members (53):
EPB41L2, ACTR3, RHOG, RHOBTB2, ROCK2, ACTR3C, RHOBTB1, IQGAP2, ECT2, RAC2, IQGAP3, DLG1, PLEC, ACTR3B, VIL1, MISP, ARPC1A, TRPV4, NCKAP1, RAC1, PLEK, PDCD6IP, PTK2B, NCKAP1L, KCNC3,
LCP1, NLGN1, RTKN, RAB13, VPS4A, IQGAP1, KIF21A, ROCK1, WDR1, EPB41, PPFIA1, ARPC2, ARPC1B, PAFAH1B1, PPFIBP1, LLGL2, ARF6, ANLN, TLN1, RAC3, KANK1, EPB41L3, RHOQ, PPP2R3C, RACGAP1,
EPB41L1, LLGL1, EZR

Exact source: GO:0030865
